# juxtaglomerular arteriole

Organism: Mus musculus
Source: Alliance of Genome Resources curated wild-type expression
Aspect: anatomical structure

Genes expressed here (17):
- Akr1b7 (aldo-keto reductase family 1, member B7): (TS26, RNA in situ)
- Slco2a1 (solute carrier organic anion transporter family, member 2a1): (TS23, RNA in situ)
- Ano1 (anoctamin 1, calcium activated chloride channel): (TS23, RNA in situ)
- Jag1 (jagged 1): (TS23, RNA in situ)
- Ren1 (renin 1 structural): (TS27, immunohistochemistry) PMID:12163396
- Hopx (HOP homeobox): (TS23, RNA in situ)
- Id3 (inhibitor of DNA binding 3): (TS23, RNA in situ)
- Sox7 (SRY (sex determining region Y)-box 7): (TS23, RNA in situ)
- Ptp4a3 (protein tyrosine phosphatase 4a3): (TS26, RNA in situ)
- Nkx3-1 (NK3 homeobox 1): (TS23, RNA in situ)
- Angpt2 (angiopoietin 2): (TS23, RNA in situ)
- Mgp (matrix Gla protein): (TS23, RNA in situ)
- Heyl (hairy/enhancer-of-split related with YRPW motif-like): (TS23, RNA in situ)
- Aqp1 (aquaporin 1): (TS23, immunohistochemistry)
- Rgs5 (regulator of G-protein signaling 5): (TS23, RNA in situ)
- Vip (vasoactive intestinal polypeptide): (TS23, RNA in situ); (TS23, RNA in situ) PMID:21491542
- Depp1 (DEPP1 autophagy regulator): (TS26, RNA in situ)

Identifier: EMAPA:27991
Parent terms: part of maturing renal corpuscle; part of renal vasculature
Child terms with annotated genes: afferent arteriole of maturing renal corpuscle (2); efferent arteriole of maturing renal corpuscle (2)
